# negative regulation of insulin-like growth factor receptor signaling pathway (GO:0043569)

Organism: Mus musculus
Source: miEAA, GO Annotations indirect mature

microRNAs (39):
- mmu-miR-149-5p
- mmu-miR-24-3p
- mmu-miR-143-3p
- mmu-miR-101a-3p
- mmu-miR-362-5p
- mmu-miR-340-5p
- mmu-miR-491-5p
- mmu-miR-466i-5p
- mmu-miR-687
- mmu-miR-592-5p
- mmu-miR-5101
- mmu-miR-129-5p
- mmu-miR-3084-3p
- mmu-miR-342-3p
- mmu-miR-34b-5p
- mmu-miR-541-5p
- mmu-miR-124-3p
- mmu-miR-362-3p
- mmu-miR-19a-3p
- mmu-miR-377-3p
- mmu-miR-466f-3p
- mmu-miR-136-5p
- mmu-miR-501-5p
- mmu-miR-466d-5p
- mmu-miR-378b
- mmu-miR-669n
- mmu-miR-3473c
- mmu-miR-684
- mmu-miR-466n-5p
- mmu-miR-130a-3p
- mmu-miR-466i-3p
- mmu-miR-329-3p
- mmu-miR-9-5p
- mmu-miR-466l-5p
- mmu-miR-101b-3p
- mmu-miR-466k
- mmu-miR-27a-3p
- mmu-miR-1897-5p
- mmu-miR-3110-5p
